# 84625-61-6

Organism: Homo sapiens
Source: DSigDB
Evidence: text mining of abstracts

Genes named with it (15):
- BBS9 (Bardet-Biedl syndrome 9): PMID 20595406, 23476029, 20557278, 22165031, 24635400
- CD4 (CD4 molecule): PMID 22068802, 20966584, 24127168, 21916838, 23793220, 24314777
- CDT1 (chromatin licensing and DNA replication factor 1): PMID 21484807, 21484807, 22418831, 23677858, 24867970, 24867970
- CYGB (cytoglobin): PMID 20497744, 20739919, 20000889, 21716267, 20035021, 21490593
- CYP2B6 (cytochrome P450 family 2 subfamily B member 6): PMID 22554354, 23099620, 24837311, 22145115, 21114623, 22357286
- CYP2C8 (cytochrome P450 family 2 subfamily C member 8): PMID 23354810, 23139378, 21838784, 21838784, 22108774, 22108774
- CYP51A1 (cytochrome P450 family 51 subfamily A member 1): PMID 22615280, 20226328, 25072733, 22615628, 20516286, 23285210
- GYPE (glycophorin E (MNS blood group)): PMID 21175442, 21175442, 21264486, 20304965, 20304965, 22357286
- HLP (hyperkeratosis lenticularis perstans): PMID 21360715, 20739919, 20076952, 20000889, 21212239, 20400651
- IFNG (interferon gamma): PMID 23827107, 23541251, 21880032, 23448409, 21839897, 20830490
- ITS: PMID 20662633, 20964490, 20141374, 21787876, 21203794, 23645135
- KRIT1 (KRIT1 ankyrin repeat containing): PMID 23798996, 20633233, 22359155, 21895787, 23964828, 21768508
- LDHA (lactate dehydrogenase A): PMID 22703696, 19694765, 21779323, 21779323, 23393000, 22897817
- POMC (proopiomelanocortin): PMID 22746052, 24194970, 24952675, 22119069, 22119069
- SERPINF2 (serpin family F member 2): PMID 24939684, 21549212, 21900517, 24118107, 23086383, 22090300
